coated vesicle
Sus scrofa, Gene Ontology annotations

Small membrane-bounded organelle formed by pinching off of a coated region of membrane. Some coats are made of clathrin, whereas others are made from other proteins.

Identifier: GO:0030135
Parent terms: is a cytoplasmic vesicle
Child terms with annotated genes: COPII-coated ER to Golgi transport vesicle (55); clathrin-coated vesicle (119); COPI-coated vesicle (23); coated vesicle membrane (99)
Aspect: cellular component
Evidence codes: IEA electronic annotation

Genes annotated directly (1):
- HSPD1 (heat shock protein family D (Hsp60) member 1): located in, IEA

Further genes annotated to more specific terms (194):
A0A287AA37 A0A287AE00 A0A287BA99 A0A5G2QCF0 A0A8W4F9H1 AAK1 ADAM10 ADCY8 AFTPH AP1B1 AP1G1 AP1G2 AP1M1 AP1M2 AP1S1 AP1S2 AP1S3 AP2A1 AP2A2 AP2B1 AP2M1 AP2S1 AP3B1 AP3B2 AP4B1
APOLD1 ARCN1 ASTN2 ATP6AP2 ATP6V0A1 ATP6V0B ATP6V0C ATP6V1A ATP6V1B2 ATP6V1C1 ATP6V1D ATP6V1G2 ATP6V1H BTBD8 CEMIP CIDEB CLBA1 CLINT1 CLRN1 CLTA CLTB CLTC CLVS1 CLVS2 CNIH4
COPA COPB1 COPB2 COPE COPG1 COPG2 COPZ1 COPZ2 CPNE6 CTLA4 DAB2 DAW1 DBNL DDHD2 DENND1A DENND1B DENND1C DIPK2A DNAJC6 DNM2 DNM3 DVL1 DVL2 ECE1 ECPAS
ENTHD1 EPN1 EPN3 EPS15 ERGIC1 ERGIC3 FCHO1 FCHO2 FURIN GAK GGA2 GOPC GOSR2 GPR107 HAX1 HEATR5B HIP1 HIP1R I3LV60 IGF2R INPP5F KDELR1 KDELR2 KDELR3 KLHL12
LMAN1 LMAN1L LMAN2 LMAN2L LMBRD1 LOC100524609 MALL MYO1E MYO6 NECAP1 NECAP2 NUMB OCRL PACS1 PACSIN1 PCSK9 PDCD6 PEF1 PHETA1 PHETA2 PI4K2A PICALM PIK3C2A PPP1R21 RAB12
RAB13 RAB26 RAB27B RAB35 RAB8A RAB8B RASSF9 REEP6 RNF216 SAR1A SAR1B SCAP SCYL1 SCYL2 SEC13 SEC16A SEC16B SEC23A SEC23B SEC23IP SEC24A SEC24B SEC24C SEC24D SEC31A
SEC31B SH3BP4 SLC18A3 SLC2A4 SLC30A5 SNAP91 SNX18 SNX9 SREBF1 SREBF2 STON2 STX17 SURF4 SYNRG TBC1D5 TEPSIN TEX261 TMED1 TMED10 TMED11 TMED2 TMED3 TMED4 TMED5 TMED6
TMED7 TMED9 TNK2 TYRP1 UNC13D USO1 VANGL2 VMA12 VMA21 VMA22 VPS11 VPS33B VPS41 VTI1A VTI1B VWF WIPI1 YIF1A YIPF6
